Disease: glycogen storage disease III
Species: Rattus norvegicus
Database: Alliance of Genome Resources disease annotations
Description: A glycogen storage disease that is characterized by an accumulation of abnormal glycogen with short outer chains and that has material basis in homozygous or compound heterozygous mutation in the AGL gene, which encodes the glycogen debrancher enzyme, on chromosome 1p21.
Identifier: DOID:2748
Synonyms: amylo-1,6-glucosidase deficiencies; Amylo 1,6 Glucosidase Deficiency; Cori's Disease; Cori Disease; Coris Disease; Debrancher deficiencies
Parent terms: is a autosomal recessive disease; is a glycogen storage disease
Evidence codes: IEA electronic annotation

Associated genes (1):
- Agl (amylo-alpha-1,6-glucosidase and 4-alpha-glucanotransferase): implicated via orthology, IEA based on AGL (Hsa), Agl (Mmu); IEA based on AGL (Hsa)
